SOHLH2 (spermatogenesis and oogenesis specific basic helix-loop-helix 2)
Homo sapiens, ChEA3 tissue library, prostate

Content: genes co-expressed with the factor in samples of this tissue

Co-expressed genes (300):
PRAME, SOWAHD, PODXL2, HOMER2P1, CBX2, RAC3, XAGE1B, CSAG1, IGHVII-44-2, EPHX1, MTFR1, MKRN4P, XAGE1A, UBE3C, SMKR1, AC000095.9, MAGEA3, WDR3, ZIC5, NXF2B, C1QBP, AC008268.2, MAGEA6, ZNF232, NT5DC2,
IGHV7-40, JPT1, ADAM15, SLC25A10, FRG1GP, ACTR6, RP11-598D12.4, PYCR1, RP11-218E15.1, MAGEA12, AC103563.3, MAGEA2, ETV2, RPA1, MESP2, CNOT7, IGHV1OR15-6, RUVBL1, HNRNPF, FRAT2, TMEM121, MAGEA1, RCC1, CBX3, ALDH18A1,
HNRNPA3P14, PIGW, GTF2IP8, ZNF595, CACYBP, HLA-DRB9, CCDC117, NEIL2, CMBL, GSR, TUFMP1, NVL, DSCR4, MRS2, NDUFB10, YWHAE, NOC2L, CSAG4, YTHDF2, AFG3L2, COPS3, CALR, CYP4F32P, CBX8, STK26,
NELFCD, XPO7, BTNL2, SAP18, MRPL3, SMARCD2, SLC25A33, DSCR8, MTARC1, CTAGE15, CNTNAP4, AIFM1, LMNB1, CDK1, NHERF1, TMEM97, RP11-570J4.2, MTCH2, RP11-548K12.4, MRPL16, TBL2, RFC3, CDK5R1, SLC16A14, P4HB,
EFNA3, EIF4A1, SCML2, GABRA5, MMP15, HLTF, ZNF287, ZNF138, SPEM1, ALKBH2, AIRE, HNRNPL, RP11-570J4.1, RMI1, DLD, GTF2E2, CA10, HNRNPK, DCTN6, VASH2, PAGE1, DNMT3B, CTXN1, ARHGAP19, NUDT8,
KLRG2, NCBP2, IGHVIII-38-1, KLHL17, PBK, IGHV2OR16-5, TSPY8, SLC6A10P, STIP1, CCDC177, GTF3A, PUS3, SLC39A8, PRKACB, F12, ETFA, VAX1, MSL3B, SETP14, IGHV3-47, AHSA1, TOMM22, REEP4, CCT3, MRPL24,
UMPS, HSPD1, SLC50A1, ECHS1, NT5C3B, RDM1, PGRMC1, CYB561, ZNF511, RP11-155G14.5, TRMT10C, CDR2L, GINS1, RNASEH1P2, ATP5MF-PTCD1, ARHGEF26, TMEM106C, RPL22L1, DOC2GP, GAGE2E, SMNDC1, DCUN1D5, IGHV3-42, FADS2, CENPU,
CAMKK1, SSBP1, BAMBI, TEDC2, AB019438.66, IGHVIV-44-1, TMX2, RP11-178C3.1, PIERCE2, PPIB, ELL3, KRT17P4, CCDC47, TCP1, MICU2, RP11-104C4.6, OR8G5, NIPSNAP1, FANCF, CNTN5, FBXL16, NDUFS3, GLYATL2, NLRP2, GPAM,
PCCB, MRPL12, PRR15L, TAF5, FASTKD5, SDHAF3, RNASEH1P1, RP11-61N20.3, UTP18, ZBTB42, MRPS33, DTWD2, MDH2, STXBP5L, AP1M2, LGI2, MRM3, EN2, STT3B, ZNF239, XXBAC-BPGBPG24O18.1, CAPRIN1, DLAT, MRPL37, CBX1,
AC136616.1, MRPL38, NUP88, E2F3, TSR1, AC103563.2, GTF2E1, CA15P1, ASNSP1, PDSS1, RIOX2, WNT10B, SAPCD2, GALR2, CCNE1, HSPE1, AIF1L, NUP160, CH17-264B6.4, RNF6, IGHV3-38, B4GALT2, SUPV3L1, ABCB6, AC006987.6,
GCAT, DUSP9, SHISA8, CSAG2, SMIM45, PANK1, PHF2P2, CXorf49, CXorf49B, NDN, PTGES3, TRUB1, PPAT, RP11-296A16.1, PDHX, MRPL58, GTPBP4, MRPL47, MCAT, FRG1DP, CPT1A, POLRMTP1, P3H4, HSD17B1P1, PMS2P1,
MBLAC2, RCN2, CALML5, LAGE3, CCNB1, GHRH, DBF4, HNRNPA1P16, HMGN1, POLD2, NOL11, MAK16, LNX2, CCT6A, LHFPL1, FUOM, R3HCC1, AADAT, RPN1, CENPIP1, GGCT, RPL19, MRPL48P1, TBCCD1, SLC27A2
